# GOBP_DNA_SYNTHESIS_INVOLVED_IN_DNA_REPAIR

Organism: Mus musculus
Source: MSigDB 2026.2.Mm, GO biological process

DNA synthesis involved in DNA repair

Members (19):
- Pold4 (polymerase (DNA-directed), delta 4)
- Sycp3 (synaptonemal complex protein 3)
- Cdkn2d (cyclin dependent kinase inhibitor 2D)
- Hrob (homologous recombination factor with OB-fold)
- Pold1 (polymerase (DNA directed), delta 1, catalytic subunit)
- Polh (polymerase (DNA directed), eta (RAD 30 related))
- Pole (polymerase (DNA directed), epsilon)
- Sirt1 (sirtuin 1)
- Sycp1 (synaptonemal complex protein 1)
- Rrm2 (ribonucleotide reductase M2)
- Rrm1 (ribonucleotide reductase M1)
- Wrnip1 (Werner helicase interacting protein 1)
- Trex1 (three prime repair exonuclease 1)
- Spata22 (spermatogenesis associated 22)
- Wrn (Werner syndrome RecQ like helicase)
- Pola1 (polymerase (DNA directed), alpha 1)
- Rrm2b (ribonucleotide reductase M2 B (TP53 inducible))
- Tex12 (testis expressed 12)
- Pold3 (polymerase (DNA-directed), delta 3, accessory subunit)

Exact source: GO:0000731
